GO term: regulation of long-term synaptic potentiation
Species: Xenopus tropicalis
Database: Gene Ontology annotations
Description: Any process that modulates the frequency, rate or extent of long-term synaptic potentiation.
Identifier: GO:1900271
Parent terms: is a regulation of synaptic plasticity
Regulates: regulates long-term synaptic potentiation
Aspect: biological process
Evidence codes: IBA biological aspect of ancestor

Genes annotated directly (1):
- arc (activity-regulated cytoskeleton-associated protein): involved in, IBA
